Organism: Macaca mulatta
Source: Gene Ontology annotations
Aspect: biological process
Evidence codes: IBA biological aspect of ancestor; IEA electronic annotation

Genes annotated directly (1):
- BDH2 (3-hydroxybutyrate dehydrogenase 2): involved in, IBA; IEA

GO term: siderophore biosynthetic process
The chemical reactions and pathways resulting in the formation of siderophores, low molecular weight Fe(III)-chelating substances made by aerobic or facultatively anaerobic bacteria, especially when growing under iron deficient conditions. The complexes of Fe(3+)-siderophores have very high stability constants and are taken up by specific transport systems by microorganisms; the subsequent release of iron requires enzymatic action.
Identifier: GO:0019290
Synonyms: siderophore anabolism; siderophore biosynthesis; siderophore formation; siderophore synthesis
Parent terms: is a siderophore metabolic process; is a nonribosomal peptide biosynthetic process; is a secondary metabolite biosynthetic process
